Organism: Drosophila melanogaster
Source: Alliance of Genome Resources curated wild-type expression

Genes expressed here (7):
- B-H1 (BarH1): (embryonic stage 13, immunohistochemistry) PMID:23886579; (embryonic stage 14, immunohistochemistry) PMID:23886579; 1 more
- bon (bonus): (third instar larval stage, in situ reporter)
- gsb (gooseberry): (embryonic stage 13, immunohistochemistry) PMID:23886579
- gsb-n (gooseberry-neuro): (embryonic stage 13, immunohistochemistry) PMID:23886579; (embryonic stage 16, in situ reporter) PMID:23886579
- stan (starry night): (embryonic stage 17(ii), immunohistochemistry) PMID:17321750
- trol (terribly reduced optic lobes): (embryonic stage 16, immunohistochemistry) PMID:23028146
- unc-5 (unc-5): (embryonic stage 17, immunohistochemistry) PMID:11719202; (embryonic stage 16, immunohistochemistry) PMID:11719202

Structure: larval segmental nerve branch SNa of A1-7
Dorsally directed branch of segmental nerve of larval A1-7 that exits the ventral nerve cord through the segmental nerve root. It innervates the external lateral transverse and oblique muscles and carries axons of sensillum vc5 (also known as vp5) and lch1.
Identifier: FBbt:00007328
Synonyms: SNa
Parent terms: is a larval abdominal nerve; part of larval abdominal segmental nerve
